TTYH2 (Homo sapiens): relations recorded in MSigDB transcription factor motif sets

TTYH2 has its expression controlled by HNF4A; LEF1; MEF2A; NR2F2; STAT4.